Phenotype: cognitive inflexibility
Species: Mus musculus
Database: Mouse Genome Informatics, Mammalian Phenotype annotations of single-gene genotypes
Description: inability to change attention or a cognitive behavior as an adaptation to the demands of external stimuli
Identifier: MP:0014115
Synonyms: impaired mental flexibility; impaired task switching behavior; impaired task switching behaviour
Parent terms: is a abnormal cognition

Genes whose perturbation gives this phenotype (8):
- Arid1b (AT-rich interaction domain 1B): Arid1b<em1Iha>/Arid1b<+> PMID:28867767
- Comt (catechol-O-methyltransferase): Comt<tm1.1Tunb>/Comt<tm1.1Tunb> PMID:27388330
- Tbr1 (T-box brain transcription factor 1): Tbr1<tm1Jlr>/Tbr1<+> PMID:24441682
- Tardbp (TAR DNA binding protein): Tardbp<em1Rhbr>/Tardbp<em1Rhbr> PMID:29556029
- Cntnap2 (contactin associated protein-like 2): Cntnap2<tm2Pele>/Cntnap2<tm2Pele> PMID:26647347
- Grm5 (glutamate receptor, metabotropic 5): Grm5<tm1Rod>/Grm5<tm1Rod> PMID:30401923
- Trim67 (tripartite motif-containing 67): Trim67<tm1.2Slgu>/Trim67<tm1.2Slgu> PMID:29911180
- Dyrk1a (dual-specificity tyrosine phosphorylation regulated kinase 1a): Dyrk1a<em1Kzy>/Dyrk1a<+> PMID:29223763
